dissecting
Homo sapiens, Harmonizome dataset GeneRIF Biological Term Annotations

Set type: biological term
Association: gene-biological term associations from literature-supported statements describing functions of genes
Measurement: association by literature curation

Genes (17):
- ABCB9 (ATP binding cassette subfamily B member 9)
- APOBEC3G (apolipoprotein B mRNA editing enzyme catalytic subunit 3G)
- ASZ1 (ankyrin repeat, SAM and basic leucine zipper domain containing 1)
- CASP7 (caspase 7)
- CCL3L1 (C-C motif chemokine ligand 3 like 1)
- CCL4L2 (C-C motif chemokine ligand 4 like 2)
- CD82 (CD82 molecule)
- CD99 (CD99 molecule (Xg blood group))
- KRT19 (keratin 19)
- MTOR (mechanistic target of rapamycin kinase)
- NTRK1 (neurotrophic receptor tyrosine kinase 1)
- RET (ret proto-oncogene)
- SHANK3 (SH3 and multiple ankyrin repeat domains 3)
- SPAST (spastin)
- TTK (TTK protein kinase)
- VEGFA (vascular endothelial growth factor A)
- VWF (von Willebrand factor)
